# ZNF416 (zinc finger protein 416)

Organism: Homo sapiens
Source: ChEA3 tissue library, lymphatic
Content: genes co-expressed with the factor in samples of this tissue

Co-expressed genes (300):
ZNF284, RP11-46H11.2, RP11-792A8.3, AC010522.1, RP11-478C6.4, AL132640.1, RPS17P5, AL590762.11, AC011742.3, RP11-491H9.4, CTB-20D2.1, OR52U1P, NONOP2, RPL23AP35, RP11-829H16.5, PPM1D, RP11-96O20.4, RP11-417N10.5, RP1-223H12.5, AP001258.5, NDUFB8P2, BNIP3P27, TPM4P1, ARHGAP19-SLIT1, RP11-428L21.2,
SNRPGP4, PABPC1P1, AC016894.1, CTBP2P6, KRT8P34, AP000662.9, COX7CP1, RP11-383F6.1, TRAJ30, SDHDP2, NDUFA8P1, MYL12BP2, EBAG9P1, RP11-807E13.2, RPS20P15, RPL26P35, RP11-378G13.2, RP11-142L1.3, RP11-212D19.5, TUBB4BP2, MKI67P1, IGKV1D-16, TMPPE, ZNF519P4, TRAJ17,
AANAT, HMGN1P36, RP4-673D20.5, RP11-109M19.4, CYP2B7P, KLF3P1, RPS4XP14, UBE2CP2, CYCSP32, GAPDHP62, EIF2S2P5, RP3-391O22.3, RPL34P6, FAM221B, RP11-883G10.1, RP3-453I5.2, MTNR1B, PTH2R, ARFGEF2, TBX4, AC107081.1, PSMD10P1, AC062016.2, PABPC1P3, GDPD4,
RP1-27O5.3, PXT1, RP11-544M22.3, MTCO2P2, IFNA5, RP11-182I10.1, MGAT4EP, RPS3P2, PABPC1L2A, AL355480.2, MIPEPP1, RP11-253I19.4, MTND4P23, AKR1B10P2, TRAJ4, CTBP2P4, RBBP8P1, RP11-684B2.3, CTC-308K20.4, RP11-300D11.3, RP11-77K12.7, FAM197Y2, RP11-573M3.3, CTB-10G5.1, RP5-1073F15.1,
STX8P1, BCLAF1P2, CTHRC1P1, FAM197Y6, TRAJ8, RP4-631H13.6, RP11-1109M24.14, AC006195.2, CH17-60O17.11, IGHVII-44-2D, FAM228A, CTD-2623N2.3, UPF3AP3, AKR1D1, RP11-423E7.1, RP3-342P20.2, CTC-435M10.3, GS1-124K5.10, ENPP7P8, NUCLEOLINP1, CHST10, RP1-37M3.8, CLN6, CLEC9A, LTV1P1,
MTATP8P2, POU5F1P6, RP11-383J24.2, ZNF92, BCL2L12, RP11-545M17.2, LHX4, AC013267.1, NECAP1, RP11-30L15.4, RP11-406H23.5, MKRN2, ZG16, RP13-130D24.1, PRMT8, RP11-333E13.2, CDC42P4, RP11-712B9.6, AC073657.1, CTD-3116E22.6, CTD-2349B8.1, GPR25, RPL12P18, CTC-454I21.3, CNBD2,
AL022397.1, RP11-692M12.5, AC138645.1, PLSCR2, CDH10, RP11-109N23.5, PIWIL2, RP11-718B12.5, AC079248.1, SUN3, RP3-437C15.1, CYCSP55, CCDC62, PNLIPP1, RP11-708L7.9, RBMY2FP, MYL7, AL353662.1, RP11-314N13.10, ART1, OR8S1, NUBP1, TMED11P, CTA-276O3.4, RP11-428G5.7,
RP11-588L15.1, MAPK6P3, TRAJ10, MTND3P1, CTC-512J12.7, SKIC2, RP11-15P13.1, RPL35P2, ZNF681, FTLP10, RP11-29H23.5, VRTN, PSEN1, SLC18A1, RP11-668G10.2, RUBCN, RPL7AP10, RPL7P41, RP11-114G11.3, FAM9B, AL356289.1, FRMD7, TMEM179B, RP5-837O21.2, CLDN20,
AP1S3, OR7E128P, NFKB1, SLC60A1, KRT8P46, ZNF180, ZNF562, RP11-401N16.2, RP11-807C20.2, AMT, ZBTB21, OFCC1, SETP6, TMEM105, INSL3, UBE3D, RAB7B, IGKV3D-20, RP11-201O14.2, CADM4, CHRNB1, GJB2, FOXI3, RP11-166O4.4, DNAI3,
AK3P3, HNRNPA1P3, SMTNL1, KCTD18, SDCBPP1, P2RX3, AL645728.1, RP11-420K14.3, WDR41, MTRNR2L7, PPP1R13B, HSF5, AL596220.1, FNDC3CP, ZIK1, RHOT1, CRYGS, ZIK1P1, ABCB11, CEP192, SRSF12, TCP11L1, RP3-468K18.6, NSRP1P1, ASLP1,
PAIP1P1, AC007347.1, AC008746.5, DPPA3, AMD1P4, NDUFB5P1, RP11-322D14.1, RP11-266I3.1, SDE2, CTC-359D24.3, C10orf95, GLIS3, RPS15AP10, AC005480.1, RP11-167N24.3, TRAJ3, HMGN1P3, PRSS40A, TDRD12, CARINH, OCLM, OR10AE1P, SAXO4, AC008522.1, MTRNR2L5,
DCT, RPL7L1P10, DHRS4L1, ZNF365, IGKV1D-27, TNFAIP6, RP4-604A21.1, RP11-849H4.2, TM4SF20, CTD-2262B20.1, RP11-438J1.1, RP11-368M16.3, AMBN, MEGF11, AC092933.4, OR7A17, CTD-3006G17.2, RP11-483G21.3, AC004953.1, ZNF79, HNRNPRP1, STK31, COX15, GIT1, ZNF280C
